# left ventricular cardiac muscle tissue morphogenesis (GO:0003220)

Organism: Mus musculus
Source: miEAA, GO Annotations indirect mature

microRNAs (21):
mmu-miR-3074-2-3p, mmu-miR-431-5p, mmu-miR-122-5p, mmu-miR-1933-3p, mmu-miR-23b-3p, mmu-miR-882, mmu-miR-26a-5p, mmu-miR-677-5p, mmu-miR-15a-5p, mmu-miR-146b-5p, mmu-miR-24-3p, mmu-miR-3473a, mmu-miR-27b-3p, mmu-miR-883b-5p, mmu-miR-1943-5p, mmu-miR-324-3p, mmu-miR-185-5p, mmu-miR-425-5p, mmu-miR-17-5p, mmu-miR-706, mmu-miR-669e-5p
